Organism: Homo sapiens
Source: miEAA, miRPathDB Reactome mature

microRNAs (7):
hsa-miR-140-5p hsa-miR-31-5p hsa-miR-4804-3p hsa-miR-4720-3p hsa-miR-503-5p hsa-miR-4643 hsa-miR-132-3p

microRNA set: FGFRL1 modulation of FGFR1 signaling
